Schwann cells, Kidney
Homo sapiens, singleCellBase

Subtypes: Schwann cell progenitors
Papers: Single-Cell Characterization of Malignant Phenotypes and Developmental Trajectories of Adrenal Neuroblastoma
Tissue: Kidney

Markers, PMID 32946775 (3):
SOX10 PLP1 S100B
